# Elevated expression in monocytes (cell type) (part 1 of 2)

Organism: Homo sapiens
Source: Human Protein Atlas

Genes (677):
- ABCA1 (ATP binding cassette subfamily A member 1): (cell type enhanced, 680.4 nCPM)
- ABI3: (cell type enhanced, 62.9 nCPM)
- ABR: (cell type enhanced, 124.4 nCPM)
- ACOD1: (cell type enriched, 54.9 nCPM)
- ACOT9 (acyl-CoA thioesterase 9): (cell type enhanced, 161.2 nCPM)
- ACTR2: (cell type enhanced, 892.5 nCPM)
- ADA (adenosine deaminase): (cell type enhanced, 87.1 nCPM)
- ADA2: (cell type enhanced, 244.0 nCPM)
- ADAM17: (cell type enhanced, 418.7 nCPM)
- ADAM8: (cell type enhanced, 36.8 nCPM)
- ADAMDEC1: (cell type enhanced, 18.1 nCPM)
- ADAMTS2: (cell type enhanced, 213.3 nCPM)
- ADAP1: (cell type enhanced, 42.2 nCPM)
- ADAP2: (cell type enhanced, 108.4 nCPM)
- ADCY7 (adenylate cyclase 7): (cell type enhanced, 93.5 nCPM)
- ADGRE1: (cell type enhanced, 41.6 nCPM)
- ADGRE5: (cell type enhanced, 463.7 nCPM)
- ADPRH: (cell type enhanced, 14.8 nCPM)
- AGFG1: (cell type enhanced, 643.9 nCPM)
- AGPAT4: (cell type enhanced, 235.6 nCPM)
- AGTPBP1 (ATP/GTP binding carboxypeptidase 1): (cell type enhanced, 517.7 nCPM)
- AGTRAP (angiotensin II receptor associated protein): (cell type enhanced, 156.2 nCPM)
- AIF1 (allograft inflammatory factor 1): (group enriched, 1380.8 nCPM)
- AMPD2: (cell type enhanced, 63.4 nCPM)
- AMPH: (cell type enhanced, 195.1 nCPM)
- ANTXR2: (cell type enhanced, 386.2 nCPM)
- ANXA5: (cell type enhanced, 891.1 nCPM)
- AOAH: (cell type enhanced, 716.5 nCPM)
- APAF1: (cell type enhanced, 112.5 nCPM)
- APBB1IP (amyloid beta precursor protein binding family B member 1 interacting protein): (cell type enhanced, 439.8 nCPM)
- APOBR: (cell type enhanced, 54.3 nCPM)
- ARAP1: (cell type enhanced, 138.9 nCPM)
- AREG: (cell type enhanced, 1830.5 nCPM)
- ARHGAP30: (cell type enhanced, 141.0 nCPM)
- ARHGAP45 (Rho GTPase activating protein 45): (cell type enhanced, 90.3 nCPM)
- ARHGAP9: (cell type enhanced, 54.1 nCPM)
- ARHGDIB: (cell type enhanced, 625.7 nCPM)
- ARHGEF2: (cell type enhanced, 142.6 nCPM)
- ARL11: (cell type enhanced, 26.0 nCPM)
- ARL5B: (cell type enhanced, 260.2 nCPM)
- ARL8B: (cell type enhanced, 502.8 nCPM)
- ARPC1B: (cell type enhanced, 470.4 nCPM)
- ARRB2: (cell type enhanced, 334.4 nCPM)
- ARSG: (cell type enhanced, 114.3 nCPM)
- ASAH1: (cell type enhanced, 660.4 nCPM)
- ASTL: (cell type enhanced, 43.5 nCPM)
- ATP13A3 (ATPase 13A3): (cell type enhanced, 1057.1 nCPM)
- ATP1B3: (cell type enhanced, 1867.4 nCPM)
- ATP2B1: (cell type enhanced, 2191.5 nCPM)
- ATP6V1B2: (cell type enhanced, 270.2 nCPM)
- BACH1: (cell type enhanced, 779.7 nCPM)
- BAG3: (cell type enhanced, 343.2 nCPM)
- BCAT1: (cell type enhanced, 242.3 nCPM)
- BID (BH3 interacting domain death agonist): (cell type enhanced, 343.1 nCPM)
- BIN2: (cell type enhanced, 163.2 nCPM)
- BST1: (cell type enhanced, 73.4 nCPM)
- BTK: (cell type enhanced, 73.9 nCPM)
- C19orf38: (cell type enhanced, 104.3 nCPM)
- C1orf162: (cell type enhanced, 532.3 nCPM)
- C3AR1: (cell type enhanced, 217.9 nCPM)
- C5AR1: (group enriched, 1285.2 nCPM)
- C5AR2: (cell type enhanced, 139.2 nCPM)
- C9orf72: (cell type enhanced, 528.2 nCPM)
- CAMKK2: (cell type enhanced, 114.3 nCPM)
- CARD16: (cell type enhanced, 187.2 nCPM)
- CASP1: (cell type enhanced, 165.4 nCPM)
- CASP5: (cell type enhanced, 10.9 nCPM)
- CATSPER1: (cell type enhanced, 18.2 nCPM)
- CCDC69: (cell type enhanced, 155.3 nCPM)
- CCL20: (cell type enhanced, 883.6 nCPM)
- CCL3: (cell type enhanced, 30.9 nCPM)
- CCL3L3: (group enriched, 6.7 nCPM)
- CCL4: (cell type enhanced, 87.3 nCPM)
- CCL4L2: (cell type enhanced, 16.0 nCPM)
- CCL7: (group enriched, 7.1 nCPM)
- CCR1: (cell type enhanced, 140.5 nCPM)
- CCR2: (group enriched, 65.3 nCPM)
- CCR5: (group enriched, 15.2 nCPM)
- CCRL2: (cell type enhanced, 116.2 nCPM)
- CD101: (cell type enhanced, 12.0 nCPM)
- CD109 (CD109 molecule): (cell type enhanced, 122.3 nCPM)
- CD163: (cell type enhanced, 738.4 nCPM)
- CD163L1: (cell type enhanced, 34.8 nCPM)
- CD180: (cell type enhanced, 19.0 nCPM)
- CD1D: (cell type enhanced, 53.8 nCPM)
- CD244: (cell type enhanced, 18.5 nCPM)
- CD300A: (cell type enhanced, 84.7 nCPM)
- CD300C: (cell type enhanced, 31.8 nCPM)
- CD300E (CD300e molecule): (cell type enriched, 332.3 nCPM)
- CD300H: (group enriched, 4.5 nCPM)
- CD300LB: (group enriched, 54.3 nCPM)
- CD300LD: (cell type enhanced, 3.6 nCPM)
- CD300LF: (cell type enhanced, 49.3 nCPM)
- CD302: (cell type enhanced, 223.9 nCPM)
- CD33: (cell type enhanced, 78.6 nCPM)
- CD37: (cell type enhanced, 301.1 nCPM)
- CD4: (cell type enhanced, 112.5 nCPM)
- CD44: (cell type enhanced, 2581.0 nCPM)
- CD48 (CD48 molecule): (cell type enhanced, 316.6 nCPM)
- CD53: (cell type enhanced, 537.5 nCPM)
- CD58: (cell type enhanced, 328.1 nCPM)
- CD68: (cell type enhanced, 61.2 nCPM)
- CD72: (cell type enhanced, 29.7 nCPM)
- CD74: (cell type enhanced, 2326.9 nCPM)
- CD80: (cell type enhanced, 7.9 nCPM)
- CD83: (cell type enhanced, 1088.1 nCPM)
- CD84: (cell type enhanced, 68.6 nCPM)
- CD86: (group enriched, 296.9 nCPM)
- CD93: (cell type enhanced, 260.9 nCPM)
- CEACAM4 (CEA cell adhesion molecule 4): (cell type enhanced, 5.8 nCPM)
- CEBPB: (cell type enhanced, 936.4 nCPM)
- CELA1: (cell type enhanced, 2.7 nCPM)
- CES1: (cell type enhanced, 6.6 nCPM)
- CFP (complement factor properdin): (cell type enhanced, 8.5 nCPM)
- CGAS (cyclic GMP-AMP synthase): (cell type enhanced, 84.5 nCPM)
- CHD1: (cell type enhanced, 612.3 nCPM)
- CHST11: (cell type enhanced, 700.9 nCPM)
- CHST15: (cell type enhanced, 350.4 nCPM)
- CHST7: (cell type enhanced, 47.4 nCPM)
- CHSY1 (chondroitin sulfate synthase 1): (cell type enhanced, 267.5 nCPM)
- CIITA: (cell type enhanced, 81.1 nCPM)
- CLEC12A: (cell type enhanced, 234.0 nCPM)
- CLEC2B: (cell type enhanced, 196.4 nCPM)
- CLEC4A: (cell type enhanced, 6.5 nCPM)
- CLEC4F: (cell type enhanced, 2.8 nCPM)
- CLEC5A: (cell type enhanced, 24.1 nCPM)
- CLEC6A: (cell type enhanced, 3.4 nCPM)
- CLEC7A: (cell type enhanced, 474.3 nCPM)
- CMKLR1: (cell type enhanced, 33.9 nCPM)
- CMTM6: (cell type enhanced, 464.1 nCPM)
- CNPY3: (cell type enhanced, 199.6 nCPM)
- COLGALT1: (cell type enhanced, 100.6 nCPM)
- CORO1A: (cell type enhanced, 266.7 nCPM)
- COTL1: (cell type enhanced, 1347.0 nCPM)
- CPVL: (cell type enhanced, 390.6 nCPM)
- CSF1R: (cell type enhanced, 160.2 nCPM)
- CSF2RA: (cell type enhanced, 323.7 nCPM)
- CSGALNACT2: (cell type enhanced, 580.6 nCPM)
- CSK: (cell type enhanced, 122.9 nCPM)
- CTNNB1: (cell type enhanced, 871.7 nCPM)
- CTSB: (cell type enhanced, 390.0 nCPM)
- CTSS: (cell type enhanced, 2663.4 nCPM)
- CTSZ: (cell type enhanced, 531.2 nCPM)
- CXCL10: (cell type enhanced, 20.2 nCPM)
- CXCL2: (cell type enhanced, 1421.2 nCPM)
- CXCL3: (cell type enhanced, 1377.5 nCPM)
- CXCL5: (cell type enhanced, 102.3 nCPM)
- CXCL8: (cell type enhanced, 3941.4 nCPM)
- CXCL9: (cell type enhanced, 7.7 nCPM)
- CXCR4: (cell type enhanced, 309.5 nCPM)
- CYBA: (cell type enhanced, 1478.9 nCPM)
- CYBB: (cell type enhanced, 776.3 nCPM)
- CYP1B1: (cell type enhanced, 186.0 nCPM)
- CYRIA: (cell type enhanced, 818.3 nCPM)
- CYSLTR2: (cell type enhanced, 22.9 nCPM)
- CYTH1: (cell type enhanced, 697.7 nCPM)
- CYTH4: (cell type enhanced, 86.0 nCPM)
- CYTIP: (cell type enhanced, 353.9 nCPM)
- DCSTAMP: (cell type enhanced, 5.8 nCPM)
- DENND1C (DENN domain containing 1C): (cell type enhanced, 23.5 nCPM)
- DENND3: (cell type enhanced, 136.0 nCPM)
- DHX34: (cell type enhanced, 114.4 nCPM)
- DMXL2: (cell type enhanced, 733.1 nCPM)
- DNAH17: (cell type enhanced, 43.9 nCPM)
- DOCK10 (dedicator of cytokinesis 10): (cell type enhanced, 443.5 nCPM)
- DOCK11: (cell type enhanced, 239.6 nCPM)
- DOCK2: (cell type enhanced, 642.9 nCPM)
- DOCK4: (cell type enhanced, 1634.2 nCPM)
- DOCK8: (cell type enhanced, 637.7 nCPM)
- DOK2: (cell type enhanced, 140.6 nCPM)
- DPEP2 (dipeptidase 2): (cell type enhanced, 49.4 nCPM)
- DPYD: (cell type enhanced, 2567.4 nCPM)
- DRAM1: (cell type enhanced, 246.7 nCPM)
- DUSP1 (dual specificity phosphatase 1): (cell type enhanced, 2271.8 nCPM)
- DUSP2: (cell type enhanced, 338.0 nCPM)
- DUSP6: (cell type enhanced, 380.1 nCPM)
- EAF1: (cell type enhanced, 124.1 nCPM)
- EDEM1: (cell type enhanced, 116.7 nCPM)
- EEIG2: (cell type enhanced, 252.0 nCPM)
- EFHD2: (cell type enhanced, 406.3 nCPM)
- EHBP1L1: (cell type enhanced, 132.7 nCPM)
- EIF2AK3: (cell type enhanced, 407.3 nCPM)
- ELL2: (cell type enhanced, 1491.8 nCPM)
- EMILIN2: (cell type enhanced, 571.1 nCPM)
- EMP3: (cell type enhanced, 816.5 nCPM)
- ENSG00000249141: (cell type enhanced, 12.2 nCPM)
- ENSG00000249240: (cell type enhanced, 85.2 nCPM)
- ENSG00000250644: (cell type enhanced, 1.8 nCPM)
- ENSG00000254979: (cell type enhanced, 8.0 nCPM)
- ENSG00000260861: (cell type enhanced, 1.8 nCPM)
- ENSG00000285446: (cell type enhanced, 12.5 nCPM)
- ENSG00000286185: (cell type enhanced, 31.2 nCPM)
- ENSG00000289690: (cell type enhanced, 13.7 nCPM)
- ENSG00000289724: (cell type enhanced, 18.2 nCPM)
- ENTPD1: (cell type enhanced, 138.4 nCPM)
- EPB41L3: (cell type enhanced, 600.8 nCPM)
- EREG: (cell type enhanced, 3369.3 nCPM)
- ETV3: (cell type enhanced, 127.9 nCPM)
- ETV3L: (cell type enhanced, 2.5 nCPM)
- EVI2A: (cell type enhanced, 24.6 nCPM)
- EVI2B: (cell type enhanced, 449.3 nCPM)
- FAM107B: (cell type enhanced, 947.9 nCPM)
- FAM177B: (cell type enhanced, 52.4 nCPM)
- FAM20A: (cell type enhanced, 187.1 nCPM)
- FCAR: (cell type enhanced, 6.7 nCPM)
- FCER1G: (cell type enhanced, 1400.6 nCPM)
- FCGR1A (Fc gamma receptor Ia): (cell type enhanced, 61.3 nCPM)
- FCGR2B: (cell type enhanced, 39.5 nCPM)
- FCGR2C (Fc gamma receptor IIc (gene/pseudogene)): (group enriched, 15.5 nCPM)
- FCN1 (ficolin 1): (cell type enhanced, 1136.9 nCPM)
- FES: (cell type enhanced, 97.3 nCPM)
- FFAR3: (cell type enhanced, 4.9 nCPM)
- FGD2: (cell type enhanced, 129.2 nCPM)
- FGD4: (cell type enhanced, 1393.7 nCPM)
- FGL2: (cell type enhanced, 590.4 nCPM)
- FGR: (cell type enhanced, 408.3 nCPM)
- FKBP15: (cell type enhanced, 121.9 nCPM)
- FLI1: (cell type enhanced, 251.5 nCPM)
- FLT3: (cell type enhanced, 176.2 nCPM)
- FLVCR2: (cell type enhanced, 81.6 nCPM)
- FMN1: (cell type enhanced, 500.9 nCPM)
- FNBP1: (cell type enhanced, 674.1 nCPM)
- FNDC3A: (cell type enhanced, 961.0 nCPM)
- FNDC3B (fibronectin type III domain containing 3B): (cell type enhanced, 1986.6 nCPM)
- FNIP2: (cell type enhanced, 610.2 nCPM)
- FOLR3: (cell type enhanced, 43.7 nCPM)
- FOSL2: (cell type enhanced, 475.3 nCPM)
- FOXO3 (forkhead box O3): (cell type enhanced, 1186.3 nCPM)
- FPR3: (cell type enhanced, 74.5 nCPM)
- FRAT1: (cell type enhanced, 30.1 nCPM)
- FXYD5: (cell type enhanced, 302.9 nCPM)
- FYB1: (cell type enhanced, 698.2 nCPM)
- FZD2: (cell type enhanced, 11.2 nCPM)
- G0S2: (cell type enhanced, 1503.0 nCPM)
- GAB2 (GRB2 associated binding protein 2): (cell type enhanced, 1008.5 nCPM)
- GAB3: (cell type enhanced, 78.6 nCPM)
- GAPT: (cell type enhanced, 51.3 nCPM)
- GAS2L3: (cell type enhanced, 56.3 nCPM)
- GAS7: (cell type enhanced, 603.5 nCPM)
- GASK1B (golgi associated kinase 1B): (cell type enhanced, 193.0 nCPM)
- GBP2: (cell type enhanced, 296.5 nCPM)
- GBP5: (cell type enhanced, 25.2 nCPM)
- GCH1: (cell type enhanced, 410.4 nCPM)
- GIMAP2: (cell type enhanced, 58.5 nCPM)
- GIMAP4: (cell type enhanced, 112.3 nCPM)
- GIMAP5: (cell type enhanced, 3.4 nCPM)
- GIMAP6: (cell type enhanced, 26.4 nCPM)
- GIMAP7 (GTPase, IMAP family member 7): (cell type enhanced, 67.1 nCPM)
- GIMAP8: (group enriched, 45.6 nCPM)
- GLIPR1: (cell type enhanced, 390.2 nCPM)
- GLIPR2: (cell type enhanced, 284.7 nCPM)
- GMFG (glia maturation factor gamma): (cell type enhanced, 457.3 nCPM)
- GMIP: (cell type enhanced, 57.3 nCPM)
- GNA13: (cell type enhanced, 427.9 nCPM)
- GNAI2: (cell type enhanced, 676.1 nCPM)
- GNS: (cell type enhanced, 277.9 nCPM)
- GPBAR1: (cell type enhanced, 31.3 nCPM)
- GPCPD1: (cell type enhanced, 1140.7 nCPM)
- GPR132: (cell type enhanced, 252.6 nCPM)
- GPR141: (cell type enhanced, 3.5 nCPM)
- GPR183: (cell type enhanced, 811.1 nCPM)
- GPR20: (group enriched, 2.6 nCPM)
- GPR35: (cell type enhanced, 30.0 nCPM)
- GPR42: (cell type enhanced, 3.6 nCPM)
- GPR65: (cell type enhanced, 70.3 nCPM)
- GPR84 (G protein-coupled receptor 84): (group enriched, 35.6 nCPM)
- GPSM3: (cell type enhanced, 6.5 nCPM)
- GRB2 (growth factor receptor bound protein 2): (cell type enhanced, 836.3 nCPM)
- GRK2: (cell type enhanced, 140.0 nCPM)
- GRK3: (cell type enhanced, 338.4 nCPM)
- GRN (granulin precursor): (cell type enhanced, 648.4 nCPM)
- HACD4: (cell type enhanced, 78.8 nCPM)
- HAVCR2 (hepatitis A virus cellular receptor 2): (group enriched, 168.2 nCPM)
- HBEGF: (cell type enhanced, 289.0 nCPM)
- HCK: (cell type enhanced, 572.5 nCPM)
- HCLS1: (cell type enhanced, 470.3 nCPM)
- HCST: (cell type enhanced, 365.0 nCPM)
- HEATR3: (cell type enhanced, 63.9 nCPM)
- HECA: (cell type enhanced, 280.2 nCPM)
- HIF1A: (cell type enhanced, 643.4 nCPM)
- HK3 (hexokinase 3): (cell type enhanced, 56.0 nCPM)
- HLA-DMA: (cell type enhanced, 127.5 nCPM)
- HLA-DMB: (cell type enhanced, 30.1 nCPM)
- HLA-DPB1: (cell type enhanced, 551.9 nCPM)
- HLA-DQA2: (cell type enhanced, 11.9 nCPM)
- HLA-DRB1: (cell type enhanced, 458.0 nCPM)
- HLA-DRB5 (major histocompatibility complex, class II, DR beta 5): (cell type enhanced, 110.5 nCPM)
- HLX: (cell type enhanced, 31.0 nCPM)
- HMOX1: (cell type enhanced, 376.3 nCPM)
- HOMER3: (cell type enhanced, 5.4 nCPM)
- HPSE: (cell type enhanced, 58.0 nCPM)
- HRH2: (cell type enhanced, 102.1 nCPM)
- HSPH1: (cell type enhanced, 942.6 nCPM)
- HTR7: (cell type enhanced, 16.0 nCPM)
- ICAM1: (cell type enhanced, 568.2 nCPM)
- ICAM3: (cell type enhanced, 91.1 nCPM)
- IER5: (cell type enhanced, 253.8 nCPM)
- IFI30: (group enriched, 26.6 nCPM)
- IFNAR2-IL10RB: (cell type enhanced, 1.8 nCPM)
- IFNGR1: (cell type enhanced, 360.1 nCPM)
- IFNGR2: (cell type enhanced, 94.4 nCPM)
- IGFLR1: (cell type enhanced, 10.3 nCPM)
- IGSF6: (cell type enhanced, 120.7 nCPM)
- IKZF1: (cell type enhanced, 257.2 nCPM)
- IL10: (cell type enhanced, 257.9 nCPM)
- IL10RA: (cell type enhanced, 232.6 nCPM)
- IL12RB1: (cell type enhanced, 11.8 nCPM)
- IL13RA1: (cell type enhanced, 221.7 nCPM)
- IL17RA (interleukin 17 receptor A): (cell type enhanced, 208.7 nCPM)
- IL19 (interleukin 19): (cell type enhanced, 19.3 nCPM)
- IL1A: (cell type enhanced, 154.7 nCPM)
- IL1B: (cell type enhanced, 4378.2 nCPM)
- IL1RAP: (cell type enhanced, 238.0 nCPM)
- IL22RA2: (cell type enhanced, 2.3 nCPM)
- IL23A: (cell type enhanced, 19.8 nCPM)
- IL27RA (interleukin 27 receptor subunit alpha): (cell type enhanced, 3.7 nCPM)
- IL2RA: (cell type enhanced, 28.1 nCPM)
- IL31RA: (cell type enhanced, 4.9 nCPM)
- IL6R: (cell type enhanced, 308.2 nCPM)
- IMPDH1: (cell type enhanced, 64.6 nCPM)
- INSIG1: (cell type enhanced, 476.3 nCPM)
- IRAK1: (cell type enhanced, 90.0 nCPM)
- IRAK2: (cell type enhanced, 315.4 nCPM)
- IRAK3: (cell type enhanced, 1517.4 nCPM)
- IRF5: (cell type enhanced, 39.2 nCPM)
- IRF8: (cell type enhanced, 151.6 nCPM)
- IRS2: (cell type enhanced, 574.1 nCPM)
- ITGA4: (cell type enhanced, 192.0 nCPM)
- ITGA5: (cell type enhanced, 164.2 nCPM)
- ITGAL: (cell type enhanced, 98.3 nCPM)
- ITGAM: (cell type enhanced, 229.9 nCPM)
- ITGAX: (cell type enhanced, 557.7 nCPM)
- ITGB2: (cell type enhanced, 613.7 nCPM)
- ITPRIP: (cell type enhanced, 144.3 nCPM)
- JAML: (cell type enhanced, 203.1 nCPM)
- JARID2: (cell type enhanced, 2368.8 nCPM)
- JDP2: (cell type enhanced, 321.4 nCPM)
- KBTBD8: (cell type enhanced, 26.7 nCPM)
- KCNAB2: (cell type enhanced, 158.9 nCPM)
- KCNE1: (cell type enhanced, 154.7 nCPM)
- KCNE3: (cell type enhanced, 73.4 nCPM)
